Avian infectious bronchitis virus (strain Beaudette): curated Gene Ontology annotations
Source: UniProt-GOA
Evidence codes: EXP inferred from experiment; IDA direct assay; IPI physical interaction; ISS sequence or structural similarity

ATP hydrolysis activity (molecular function, GO:0016887)
- rep (Replicase polyprotein 1ab): enables, ISS

cysteine-type deubiquitinase activity (molecular function, GO:0004843)
- rep: enables, EXP PMID:25609249
- 1a (Replicase polyprotein 1a): enables, ISS

identical protein binding (molecular function, GO:0042802)
- N (Nucleoprotein): enables, IPI with UniProtKB:P69596 PMID:16338414; enables, IPI with UniProtKB:P69596 PMID:16775348
- 1a: enables, IPI with UniProtKB:P0C6V3-PRO_0000338322 PMID:19022466

methyltransferase cap1 activity (molecular function, GO:0004483)
- rep: enables, ISS

protein binding (molecular function, GO:0005515)
- S (Spike glycoprotein): enables, IPI with UniProtKB:O00303 PMID:18231581
- rep: enables, IPI with UniProtKB:Q92499 PMID:20573827

host cell cytoplasm (cellular component, GO:0030430)
- rep: located in, ISS
- 1a: located in, ISS

host cell endoplasmic reticulum (cellular component, GO:0044165)
- rep: located in, ISS
- 1a: located in, ISS

host cell endoplasmic reticulum membrane (cellular component, GO:0044167)
- rep: located in, ISS
- 1a: located in, ISS

fusion of virus membrane with host plasma membrane (biological process, GO:0019064)
- S: involved in, IDA PMID:16537586

viral budding from Golgi membrane (biological process, GO:0046760)
- E (Envelope small membrane protein): involved in, IDA PMID:10756047; involved in, IDA PMID:26136577; involved in, IDA PMID:21524776
